Set: 18794137-SuppTable1d
Species: Homo sapiens
Database: Harmonizome dataset GeneSigDB Published Gene Signatures
Study: PMID:18794137
Link: http://genesigdb.org/genesigdb/signaturedetail.jsp?signatureId=18794137-SuppTable1d
Set type: PubMedID
Association: gene-PubMedID associations by PubMedID of publication reporting gene signature
Measurement: association by data aggregation

Genes (306):
SIMC1, SMPDL3B, MIR135A2, ELP2, SFPQ, RHBDF2, UPK3BL1, AFAP1L2, CYB5A, ADORA1, FREM2, SPARC, NSA2, MYO16, SLC27A3, GATD3, NAF1, RFXANK, TSLIG2, RBM24, MT2A, CCNA1, CDV3, TNIP1, IL20,
RPRD1A, PDLIM1, PGR, LYPLAL1, BAG3, CPE, GREB1, PUS1, SERTAD2, PDCD4, SYTL4, MYC, MIR503, HPGD, HSPB8, RHOQ, CHN1, CIART, NPY5R, TTC39A, PSMF1, FOXK2, APTX, KAT2A, YBX3,
HNMT, HMGN3, KPNB1, CELSR2, HAUS6, DVL2, PARP4P2, GSTO1, CCNB1, SLC19A2, ADAMTS15, FANCG, PNPLA3, APLP2, RNF183, FGD3, MYB, TSKU, NRIP1, KRTCAP3, RMST, RHOBTB3, SKIC3, IGSF1, FTO,
EGR3, DOK7, METTL14, SGK3, H19, LRWD1, ZNF385B, NPEPPS, SRPK2, LRIG1, LAGE3, EMP2, KCNJ3, ATP8B1, AK4, LYRM4, APH1B, SRPX2, TSPAN6, SLC25A22, IRS1, COPRS, PSMG1, SERPINA3, HDHD5,
COX15, TARS2, SIK3, TIMM9, SIGMAR1, RBBP8, RERG, SINHCAF, IL17RB, RAB31, DHTKD1, NOP14, LAMP2, ATP2B4, BCL11B, ANKH, COL4A5, SCUBE2, LYSMD2, BBIP1, ELP5, HR, HSPA4, RFX5, SUSD3,
EMP3, CYP1B1, RPL28, ZBTB41, DFFA, NRXN3, ADCK2, PI15, ADAMTS19, TSPYL5, RUVBL2, IRS2, COL5A1, SLC27A2, ZNF703, SERPINA5, SAV1, NLN, BOD1, SLC37A4, SLC1A4, UTP14C, TMEM167A, PDZK1, ADD3,
ATRNL1, SYBU, P4HA2, GRIK3, NAALADL2, LSM6, FRK, JADE1, RPH3AL, PAGR1, MAD2L2, FAM227B, IL27RA, TUBB6, RRP1B, JARID2, TECR, TP53I3, TBL1X, RGS22, FOXO3, DLC1, TST, VCAN, GNB4,
ADGRE5, DPY30, ABAT, SH3BP5, ZHX2, MRC2, BYSL, DDX19A, NPY1R, COPS9, SIAH2, BCL2, NREP, IGF1R, EMC8, CALCR, CA12, MGP, SULF1, SLC25A24, APEX1, NT5DC3, POLR1E, ELOVL2, C1orf226,
C12orf75, MAGED4, LARGE1, SAP30, TAF1D, PLIN5, TUBB2B, GNPDA1, TPP1, MIDEAS, SRGAP1, MOCS2, CADM1, MED13L, CLMB, SKP2, COX6C, DHCR7, PKIB, PRKD3, CBX2, RASA4, SYTL5, ADCY9, PPP2R5A,
FCMR, PCBD2, BHLHE40, MAPT, SPART, FLNB, PARD6B, SLC26A2, FDFT1, CALHM6, CXCL12, ST8SIA4, SLC7A6OS, FKBP5, STMN3, TFAP2C, MYBL1, COA4, KIF20A, STC1, JAK2, ITGA2, SRI, RAB11FIP3, TCN1,
SEMA3F, METTL5, OLFM1, MSI2, IRX3, HPCAL1, F12, DSCAM, ASS1, GLS, PAPSS2, IL24, GTPBP8, BMPER, PMAIP1, RBMX, ARHGAP36, LYAR, RHOQP2, NOS1AP, FGFBP2, CALB2, POLR1D, SLC22A5, PRMT5,
RBM33, MRPL9, KCTD6, AFF1, MDH2, KCNMB4, DCTN3, PIK3R1, PLAC1, MPPED2, RAP2C, AMFR, DLG5, FGG, TMPRSS3, MEX3A, ELOVL5, SRSF7, GABPB2, FYB2, MED24, PRSS23, CEP68, SLC27A6, TIPARP,
PPP1R7, PDLIM3, RPS6KA3, TMEM164, EHMT2, TPBG
